Indole-3-butyric acid
Homo sapiens, DSigDB

Evidence: PubChem bioassay activity

Targets (1):
- NFE2L2 (NFE2 like bZIP transcription factor 2): Potency 61.1306 uM
